Organism: Bos taurus
Source: Gene Ontology annotations
Aspect: cellular component
Evidence codes: IBA biological aspect of ancestor

Genes annotated directly (1):
- SEC61G: part of, IBA

GO term: Ssh1 translocon complex
A translocon complex that contains a core heterotrimer of alpha, beta and gamma subunits, and may contain additional proteins (translocon-associated proteins or TRAPs); in budding yeast the core proteins are Ssh1p, Sbh2p, and Sss1p. The Ssh1 translocon complex is involved in the cotranslational pathway of protein transport across the ER membrane, and recognizes proteins bearing strongly hydrophobic signal sequences.
Identifier: GO:0071261
Parent terms: is a translocon complex
